spermatogenic failure 13
Rattus norvegicus, Alliance of Genome Resources disease annotations

A spermatogenic failure that is characterized by autosomal recessive inheritance of azoospermia or oligozoospermia that has material basis in mutation in the TAF4B gene on chromosome 18q11.

Identifier: DOID:0070182
Synonyms: SPGF13; TAF4B-RELATED CONDITION
Parent terms: is a autosomal recessive disease; is a spermatogenic failure
Evidence codes: IEA electronic annotation

Associated genes (1):
- Taf4b (TATA-box binding protein associated factor 4b): implicated via orthology, IEA based on TAF4B (Hsa)
